Organism: Caenorhabditis elegans
Source: WormEnrichr library GO Molecular Function GeneRIF Predicted zscore
Set type: genes predicted for the term from their co-expression with genes already linked to it

Genes (200):
acin-1, act-2, adr-1, ani-1, apc-1, ari-1.2, asd-1, aspm-1, attf-2, B0205.1, bmk-1, brc-1, brf-1, bub-3, bud-31, C02B10.4, C35E7.5, C36B1.14, C41D11.9, C47E8.4, capg-1, capg-2, ccep-97, cdc-5L, cdk-1,
cdk-4, cdl-1, cdt-1, cec-5, ced-4, ced-9, ceh-83, cfp-1, chaf-1, chdp-1, citk-1, citk-2, cks-1, clsp-1, csn-6, ctf-4, cyb-1, cyk-4, D1046.18, D2030.8, dcr-1, dnj-23, dom-3, dpff-1, dpl-1,
dpy-26, dscc-1, dsh-2, E02D9.1, eelo-1, efl-1, ekl-4, emb-5, ergo-1, erh-2, evl-18, F10E9.3, F13A7.14, F36D3.1, F44E2.7, F53H1.4, F54D5.5, F56F11.4, F59E12.1, fcd-2, fzy-1, gei-6, gfl-1, gldr-2, gon-4,
grp-1, hasp-1, hcf-1, hcp-6, hda-3, hel-1, him-1, hlh-2, hrpa-1, hrpf-2, hsr-9, htz-1, icp-1, isw-1, jhdm-1, jmjd-2, K04G7.1, K05C4.7, kbp-2, kle-2, knl-1, lag-1, leo-1, let-418, let-49,
lex-1, lin-35, lin-37, lin-53, lin-54, lin-65, lsd-1, mbtr-1, mcm-10, mcm-3, mcm-4, mcm-7, mdf-2, mei-1, mes-4, mis-12, mrg-1, mys-1, ndc-80, npp-10, npp-18, npp-8, nrd-1, nrde-3, nyn-2,
orc-2, orc-4, panl-3, pap-1, pbrm-1, pcmd-1, pcn-1, pen-2, phf-15, pig-1, plk-1, pola-1, pold-2, pole-1, pri-1, prp-19, rad-51, rad-54.L2, rae-1, ran-1, rbr-2, rfc-3, rif-1.1, rnh-2, rpa-2,
rsp-2, rsp-4, rsp-6, rtfo-1, sam-4, sas-6, scc-1, sdc-1, set-2, set-21, set-24, set-25, sex-1, sftb-1, ska-1, skp-1, smc-3, smc-5, sna-2, snfc-5, snpc-4, spdl-1, ssup-72, sur-6, swsn-2.2,
swsn-4, swsn-6, swsn-7, syf-3, T04H1.5, T05H10.4, T07F10.3, tag-65, tam-1, tba-1, teg-4, tim-1, tipn-1, top-1, top-2, tost-1, ubr-5, ulp-2, unc-59, ung-1, xpo-1, Y37E11AL.3, Y4C6B.1, zen-4, ztf-8

Gene set: histone methyltransferase activity (H3-K4 specific) (GO:0042800)
